Set: PMC7772531-mmc1.xlsx-DOWN LGG - UP GBM-Unnamed 3
Species: Homo sapiens
Database: Enrichr library Rummagene signatures
Study: PMC7772531
Set type: gene sets mined from supplementary tables of open-access papers
Resource: https://rummagene.com/

Labelled up (30):
- COL1A2 (collagen type I alpha 2 chain)
- MAPK10 (mitogen-activated protein kinase 10)
- COL6A3 (collagen type VI alpha 3 chain)
- ITGA1 (integrin subunit alpha 1)
- PDGFA (platelet derived growth factor subunit A)
- PDGFRA (platelet derived growth factor receptor alpha)
- THBS4 (thrombospondin 4)
- COL6A2 (collagen type VI alpha 2 chain)
- VEGFA (vascular endothelial growth factor A)
- THBS3 (thrombospondin 3)
- HGF (hepatocyte growth factor)
- JUN (Jun proto-oncogene, AP-1 transcription factor subunit)
- DOCK1 (dedicator of cytokinesis 1)
- ITGA2 (integrin subunit alpha 2)
- FYN (FYN proto-oncogene, Src family tyrosine kinase)
- COL4A6 (collagen type IV alpha 6 chain)
- SHC3 (SHC adaptor protein 3)
- FN1 (fibronectin 1)
- COL1A1 (collagen type I alpha 1 chain)
- SHC4 (SHC adaptor protein 4)
- COL6A1 (collagen type VI alpha 1 chain)
- EGF (epidermal growth factor)
- ITGA11 (integrin subunit alpha 11)
- ITGA10 (integrin subunit alpha 10)
- PDGFRB (platelet derived growth factor receptor beta)
- FLNC (filamin C)
- LAMA4 (laminin subunit alpha 4)
- PARVG (parvin gamma)
- ITGA7 (integrin subunit alpha 7)
- PARVB (parvin beta)
